MHHNB11
Homo sapiens, Harmonizome dataset CCLE Cell Line Gene Expression Profiles

Set type: cell line
Association: gene-cell line associations by differential expression of gene across cell lines
Measurement: gene expression by microarray

High expression (1027):
OPRM1, PHYHIP, FOXJ3, ATF2, SULT4A1, DRD4, CACNG7, CEP131, APC2, NDUFB4, MEG3, PHF21B, GDAP1L1, PREPL, VPS37D, COQ8A, HDGFL2, CACNA2D1, TTC8, RMP64, IKZF5, CCNB1IP1, STMN2, PALM, ABI2,
CCNT2, PRRT2, NAA16, PIN1P1, GPR173, CLIP3, PKD1, MKRN1, ZYG11B, AGBL5, ZNF678, OGDHL, FSD1, GNAO1, GTPBP1, DDX50, KYAT3, ADAM22, POLR3D, TTBK2, BRAF, NONO, KLHL28, IP6K2, CIRBP,
FKBP1B, LOC100505938, PHF21A, METTL14, DHPS, OGA, LSMEM1, MTA1, H1-0, THOC5, MMS19, ZBTB5, KLC4, BTBD2, RCOR3, NTPCR, PNMA2, LRRC41, INTU, TET1, LRIG2, ZKSCAN7, SEC11A, FAF1, LINC00307,
ATCAY, ARMCX4, MLLT10, RNF150, PURG, STMN4, RFNG, ZNF496, CBX8, DKFZp451B082, NMNAT2, LAMB2P1, DIS3L2, TCP11L2, TRIM67, P2RX3, EML5, CELF6, NACAD, USPL1, DNAJC27, TIAL1, EFNB3, EXOC4, CDC5L,
ZNF34, JAM2, MAPK8, ADD2, USP3, LOC401317, WDR59, AGTPBP1, CNTFR, SPATA7, CRELD1, RPF1, KYAT1, LHFPL4, CACNG1, HPCAL4, NLGN3, HBP1, SEC24B, HADHA, MXI1, ZKSCAN8, BOLA3-DT, CRY2, YPEL2,
VCPKMT, SCN8A, ZSCAN2, MORN4, NAT14, SYT11, KCNJ9, MAB21L1, MAB21L2, ARIH2OS, DDAH1, STOX2, CADM3, KLF16, MRPL10, GPC2, NUDT16, ZNF483, CPXM1, DPH5, EPB41L4A-AS1, TDH, RAB3A, CLK1, ZNF555,
ZNF445, DUSP8, MYT1, SLC18A1, AHCY, STARD9, CNNM2, CCNI, UNC5C, ZNF460, ZRANB1, ADNP2, KLHDC8B, VANGL2, CELF1, ZFYVE9, TADA1, ZNF709, SVBP, ZBTB25, KBTBD6, NHEG1, SORCS1, UFSP2, ATE1,
C7, PCGF1, FIMP1, SETDB1, ADPRM, RC3H1, TOMM20, RNF38, GAREM2, WDR47, RAP1GAP2, ICA1, CEP44, LRP5L, HAND2, PPIG, SPICE1, MAST1, GAP43, SLC71A1, HSF2, ARNT, CAMKV, LOC100129617, ADH4,
COLQ, IL11RA, ZNF133, CRYGD, RGS5, CIRSR, RUFY2, EPHA6, DDR2, PP2D1, SYT16, DCTN6, TMEM59L, RBM33, N4BP2L2-IT2, REEP2, RAB4A, KLHL24, CCDC136, ST13, TRIM46, CCNYL2, HCN2, NHEJ1, SNHG1,
NSUN4, SUMO4, HMBOX1, CFDP1, NDRG4, ZNF512, CRTC2, WDR54, LCOR, AACSP1, ZNF57, IPMK, C1orf21, GNG3, RBMXL1, DPYSL2, SNORA72, FAM219B, SREBF2, PCIF1, SGSM1, ZDHHC22, SNAPC2, PLPPR5, CDC14A,
PCBP3, BTF3L4, TXNDC16, ADGRB2, RPL13, RAB33B, CHCHD6, UBXN1, FAM131A, RBP3, DCAF17, ILF3, HOXC4, KLHL25, GAB2, ANKZF1, PDP2, UIMC1, PSME3IP1, EEF2, CRACD, CRMP1, ZNF282, DDX59, SNAP91,
TBKBP1, CSNK1E, CAMK4, GNL2, POLDIP3, KIF21A, RIT2, RFX3, NELFA, SARAF, TMOD1, UNC5A, ADAMTS9-AS2, LETMD1, MPST, NPY2R, AKAIN1, NR6A1, LRRC49, SNORD114-3, DCTN1, WDR86, ZNF536, ATP6V1G2, CRIPAK,
SRSF12, RSRC2, FBLL1, SLC44A5, LYSMD1, NIPSNAP1, KLHL7, ARL8A, FAM184B, DLK1, SGSM3, CLCC1, RIC3, MKLN1, SCRN1, PCSK1N, BRF1, TSHZ2, ADAM20, ELAVL4, SF3A2, FOXO4, TEKT1, LRRC40, UBE2O,
NTAQ1, TMEM94, FBXO31, TMEM8B, SNRPE, FAM161A, LATS1, H3-3B, BTAF1, KMT2E, NSG2, CCDC181, RNF20, ATAD1, PLCXD3, ATP1A3, STRIP1, MRPL30, ARHGDIG, MEAF6, NHLRC2, MRGPRX2, SAMD14, LUC7L, RIMS4,
BTG3, PHYHIPL, RTN1, BRWD1, SERINC1, MED25, CFAP65, CAMK2G, JPH4, CNNM3, DOT1L, XPO7, RTL5, TNKS, MCRIP1, BMPR1B, PIWIL2, GNB2, CSNK2A1, GOLGA4, H1-10, MTA3, EHMT2, TLX2, PACC1,
MYCN, FAM185A, NRSN1, LOC100507194, INSM2, CACNG4, UVSSA, PARP6, EEF1A2, PTPRN, LTA4H, RADIL, DYM, PEBP4, USP35, CDON, COPS2, MAP6, ZNF836, TAF1D, GABARAPL2, TMEM120A, FRS3, MTF2, TRAF3IP2-AS1,
TNPO2, SLC25A6, CDK5RAP3, SNORA25, PSD2, IST1, PCDHA3, SCRT1, SYP, FEM1B, ARF1, PNMA8B, ARK2C, MARK4, POLR1D, HCN3, IDH1-AS1, ZNF451, GALNT16, AFMID, KLF15, PRPH, STON1, NAT9, KCNB1,
GRM7, KIDINS220, COLEC11, ADCYAP1R1, PGAP1, ASTN2, HMX1, MEIS2, POLL, SPSB3, RBMS3, PIK3R2, XPNPEP1, XAGE3, MYRF-AS1, HEATR5B, CNTN2, ZNF326, PCDHGC4, NAPB, FN3K, DNMT3A, CCDC40, UBXN6, ZNF280C,
CLIP2, C3orf18, TMEM198, CEP95, CREBRF, FNBP1L, TTC21A, PER1, CLASP2, AURKC, DPYSL4, GPRASP1, EPHA8, RAB11FIP2, GGT7, ZNF785, GNAI3, EDA2R, HAND2-AS1, PRG4, FAM229B, GOLGA7, WIZ, LYRM4, LOC644656,
SCG3, PDXP, HAND1, ZAR1, GAL3ST3, SVOP, TMEM9, RMND1, FZR1, PPP2R5D, MARCHF8, KPNA5, CCNL1, ZFYVE27, EBLN2, ATL2, PRKAB2, LOC91450, ZC2HC1A, PHOX2A, TLCD3B, TDRKH, PRPF40B, WDFY2, DPP6,
C9orf72, WDR45B, PLCD4, SHOX2, ELAVL3, TMEM63B, EYA1, AKAP8L, EZH1, AKT3, CCSAP, SCRN2, TCEAL7, MAPK8IP2, DCX, SLC6A2, PPP2R1A, SNHG6, HRH3, SND1, MAGI3, SLC4A8, DUSP26, POLG2, TTC9B,
PCGF2, EIF1B, RPL3, PIK3C2A, FOXN4, SYNJ1, DCTN4, SDE2, POPDC1, NFATC4, TRAM1L1, LINC00330, PPM1L, FAM209B, FAM163A, METAP1, FNBP4, UBXN7, TDRP, FAM168B, DCLK2, NEK3, TAF1A, THUMPD2, GDI2,
RPS6KA6, MKRN2, C16orf86, MELTF-AS1, SLC22A17, LDHAL6A, EBF4, VN1R1, GRID1, C1orf50, MPND, ZNF358, LOC100507217, ST6GALNAC3, PELI3, PRAF2, PDE2A, SLC6A18, GNG4, PLCD1, SHD, ARID4B, ARL3, DAZAP1, PACRG,
TMEM101, LRRTM2, GUCA1A, BRSK2, SLC9A5, FAM193A, CELF5, NKAIN1, PHF3, SHC2, PPM1E, GDI1, PSG11, LARP1B, ZSCAN26, SYT14, ZNF514, FBXW4, ARHGAP33, SYNPO2, ZDBF2, SHF, RAB6A, FXYD6, ZBTB34,
JRK, ACVR1B, CHRNA5, XPR1, MOGAT1, CHRM3, SARNP, TMEM120B, TBX20, CACNA2D2, NAA25, ZSCAN9, MYCNOS, RSAD1, AKAP11, ATN1, DOCK7, MMP24, PCSK4, DACT3, LOC1720, TRO, ZNF343, DHX40, IFT140,
LENG8, PTBP2, ZDHHC17, WDR19, MYL6B, RNF112, MOAP1, L3MBTL1, SLC9B1, GRIK5, BIN1, IGSF8, DIXDC1, WDR48, KRTAP9-3, SLC29A4, GARIN5B, LINGO2, SF3B2, GABBR1, TXNIP, DCTN2, COX8C, SNHG8, CTNNA2,
ZFAS1, RAB39A, SRRM3, ZNF136, TMEM167B, PJA2, ALK, GATA3, DOK4, ZNF263, BAZ2A, KIF1A, CFAP36, CTIF, LAMP5, SNRNP200, CDH24, SPATA31F1, KCNJ8, ANKRD13B, STAC, SLC18A2, ORC4, QARS, CDC37L1,
SAFB, SEZ6L2, ADAMTS9, CLK3, PIKFYVE, COX7A2L, SOX12, MARCHF11, FLJ22184, RNF169, VIP, DTD1, SYNGAP1, RGS4, GCK, CROCCP3, MIOS, TUB, MYO16, LOC100130428, CIZ1, RPS11, CPLX1, MYEF2, ZNF570,
NOA1, SLC26A10P, PAN2, SLC32A1, IGSF9B, HS3ST2, GRIA4, ZFP37, SAMTOR, JPH3, PPEF1, TRAV17, FAM219A, CHRNB4, ZNF581, TWIST1, FBXO8, PRR3, PAQR3, IL15, SASS6, CRABP1, SCAMP5, ZNF548, DZIP3,
COX15, AFDN-DT, ATP5MC2, MIR7-3HG, ONECUT2, C16orf46, LIAS, NUP210L, TSPAN7, SYT5, FOXK2, LMTK1, YPEL3, BBC3, CELF3, SYN2, HSP90AB1, NUMA1, TUBB3, NR1I3, NFKBIL1, ZEB1, HACE1, MIER1, C18ORF21,
CPNE8, ZMAT3, CNTNAP5, MRPL44, RTN3, RC3H2, RBFOX3, ZNF25, ITM2C, LRRC7, LINC02381, ZC3H11A, ZXDC, DTNB, H19, HNRNPCL1, LMBR1L, PRPSAP1, CACNG2, KIF2C, RILPL1, PDZD4, PODXL2, TDRD3, ZC3H15,
ZNF77, LINC00051, LRCH2, ANKRD13C, LOC646903, USP21, DRP2, C14orf93, ATAT1, EXD3, ADO, LOC100128239, TEKT3, PRPF39, RSBN1, PDE3A, NPFFR1, MRPS5, GPC5, DIRAS1, SULT1C4, ZEB1-AS1, INA, HEYL, PFKM,
ICA1L, TP53BP1, CNTN4, NOAZFP, TANC2, GPSM1, MAGI2-AS3, RNPS1, ARL10, SETD5, WASF2, PRKRA, CASC3, CDC34, AMPD2, CAPN7, RBM5, SAMD8, NOP53, OSER1, EIF3E, LGALSL, RELN, KDM5B, FEV,
NECAB1, ARL16, TBCEL, SLC18A3, ARHGEF7, NSMF, OR10A3, GTF2F1, BEND5, DNM1, SLC41A3, MEX3D, KIF5A, SOCS4, ZFP14, NYAP1, LOC284933, WASF1, RGS11, RPLP2, RFX7, KCNJ13, CAMSAP1, ZNF518A, HDGFL3,
C12orf76, TPPP, SPHAR, MXD1, TTBK1, LINC01023, ZNF561, SNHG32, ZNF276, PLCG1, TRIQK, YY1AP1, SESN1, TMEM151B, DIP2A, LOC286359, DPYSL5, TRIM23, TROAP, TMEM130, IGBP1, RGS17, GABARAP, PLPPR4, MEX3B,
PI4K2A, SCAPER, EFCAB7, CSRNP3, L2HGDH, ZBTB37, SEZ6L, RTBDN, PPP3CA-DT, ZNF277, ING4, WDR17, FAM225A, KCNT1, RPL23AP32, TLK2, DTNA, USP19, RNF220, H2BC21, ZNF562, ZNF74, SNX7, CERS1, PAXBP1-AS1,
SH2D3C, CTDSP2, ARHGEF11, IL17RD, ZNF627, MAP3K12, BSN, AP2A2, PAK5, LPIN1, ATP2B3, VIPAS39, NEK2, GFRA2, NKIRAS1, SNAP25, CALY, POLR3A, IQSEC1, HEMK1, SYT4, AUH, ARMC8, PIK3IP1, ENO2,
SP1, ARHGAP36, MAST2, FAM117B, MAPK10, PHLDB3, CXXC1P1, DNAJC2, PHKG1, EPHX2, TXNL1, HMG20A, GREB1, ACBD3, CNOT7, NAV2-AS4, AEN, NINL, IQSEC3, BEGAIN, TUBB2B, EIF2A, APBA2, LRRC70, CRKL,
KLHL15, TMIE, SCN3B, SPATA22, NMD3, IGLV1-40, QTMAN, DNAJC4, LYNX1, RAB2B, SNRPA, SNX31, LOC100506476, ABCB7, GRK3, ELP2, IFRD1, DCAF7, CHRNA3, KHDRBS3, TMEM132C, BCORL1, TREML1, PPOX, KIF26B,
TERF2IP, HIPK1, BEND4, GGA1, DNAJC12, EPS15L1, PAPOLG, ST8SIA3, NNAT, UHRF2, EIF4A2, CSDC2, PRPF38B, MAN2C1, TMEM59, TRAF5, ATOH7, ZNF212, ADNP, BSN-DT, EEF1AKMT3, EIF3L, PACRGL, DBH, FAM222A,
ADAMTS19, ZC3H6, MYG1, CNTN1, ENGASE, PROX1, NLE1, ISL2, PKDREJ, WDR33, UNC5B, HSF1, MIS18BP1, MGC16275, MTMR7, YOD1, STK32C, ANKDD1A, SGTA, FGD1, SF3A1, FHL3, RBM12B, KDM7A, CDC40,
RBM20, CUEDC2

Low expression (586):
PPP1R10, TMEM267, ZC3H4, UNC50, POP5, CUL1, NSRP1, PCF11, ADI1, MESD, TTPAL, OPA3, GIT2, IFNAR1, SFPQ, FADD, TTC1, PSME3, CHTF8, SMIM12, ERCC4, POP4, CHMP2B, POLR3B, GNPTAB,
LANCL2, DGCR8, PIGW, GEMIN7, DNAJC11, MIR3682, TRAPPC10, SLC61A1, MGAT2, RDH10, MRPS11, GTF2H1, ARPC5L, VPS29, B3GALT6, BOLA3, AP5M1, TEX261, VPS25, PPP4C, MRPL13, MPV17L2, STPG1, SSU72, BECN1,
C7orf25, MTOR, CDK13, RIPK1, C14orf119, FAF2, HEATR3, PSMB3, CYREN, RXYLT1, ADPRS, ICMT, MED11, SENP6, MYL12A, ZDHHC5, ATG4A, CYB561A3, NAA20, CHRAC1, PIK3R4, TSLIG1, ATPSCKMT, CENPS, CLPTM1L,
GON7, SLC38A6, DNAJB6, DUSP22, FAM120A, SCO2, MRPL16, HEBP2, PPP4R3B, ACTN4, TCF19, TMEM260, TOR1A, SLC35B3, MED1, DPP3, CENPBD1P, C3orf62, SRSF7, DNAAF10, TMEM250, NAIF1, BRCC3, AP5S1, DNAJC21,
PI4K2B, LRR1, ERVK13-1, NUDT22, TAS2R39, MRPL36, TIMMDC1, FERRY3, DMXL1, RBM45, MCAT, DOLK, GOLM2, HLCS, RER1, DTNBP1, CASP6, POLDIP2, MSRB1, LLPH, PLEKHM1, SKIC8, MGAT1, DNAJC7, CLPTM1,
GOSR1, PCDHB18P, GMDS, PSMC2, FDX1, NF1, SLC9A1, TMEM109, TAF2, NDUFA12, EOGT, TDRD7, THAP7, PEX3, SAR1B, MRPS6, MPHOSPH6, PCBD2, SDF2, FRMD8, TRAPPC4, TMEM14B, HAT1, PDCD6, SLC38A10,
VPS41, BCL7B, SIRAL1, MAP3K11, PSMA3, TEP1, EMC6, ADRM1, B9D2, PPHLN1, UTP20, ETF1, NCOA5, GMPPB, POLR2L, SLC35A4, CEP104, PAPOLA, PSMD2, H2AZ2, ZSCAN22, NAGPA, AMMECR1, DPH3, PLAC4,
WASHC5, UBR1, PFN1, PHAX, HNRNPM, UGP2, TMBIM4, LOC100506325, NAGK, WARS1, PIH1D2, MPHOSPH8, HCCS, C6orf62, NPC2, DYNLL1, MAPK9, NDUFA8, ARHGEF26, METTL15, MAGOHB, FUCA1, UBL4A, TANGO2, ARRDC2,
ZCWPW1, ALKBH6, SRA1, GPATCH2, DNAJC19, HLA-DOB, COMMD8, RRP36, ATP6V0D1, CHAC2, ERGIC2, NDUFS6, TMEM50A, DDX52, DNAJC16, RCAN1, EID2, BCL10, LINC00852, SEPHS2, CENPN, HARBI1, WDR1, PCGF5, DUSP14,
ZNF252P, KIF1C, MOCS2, PGK1, SDHB, EHD4, OR2K2, HEATR5A, NOM1, SRRD, MYC, MRPL47, SAYSD1, NMRK1, ZNF180, COMMD4, MTMR1, KRT10-AS1, YWHAB, ZMPSTE24, PRDM10, ISG15, ATG5, FASTKD3, ALG8,
PABIR1, RAB28, NAE1, PRIMPOL, LINC00339, AP5B1, TIFA, TRAPPC3, PSMB2, MTRR, DENND1B, RAB5C, SOS1, KDSR, TK1, NMT1, CENPK, OGFRL1, RABIF, FEN1, CTNS, CTBP1-DT, ZNF341, PCSK7, NECAP2,
NUP214, DHRS7B, ELL3, ERBIN, CCND3, GALNT10, MTRES1, DIAPH1, MTO1, PSMD11, COASY, SH3BGRL3, PDCD10, TRAPPC12, SIK2, WDR73, POLR3H, LYSMD3, MTDH, RBM42, MEPCE, EREG, TRIP4, MAIP1, NOL9,
PPIP5K2, BMP3, EMC8, RFXANK, KRCC1, NAT1, MLYCD, BUD23, SUMO3, ABHD12B, BCL2L12, PCDH19, DTX3L, MTG1, GALE, KRT71, ANKRD11, WASHC3, CCNE2, COQ2, DCBLD1, FYCO1, C8orf76, TACO1, RAB8A,
MRPS18A, CPT2, PSPH, TIGD2, RTN4IP1, KLF2, HIRA, WDR5B, EGF, SRSF10, CKLF, NUP37, G3BP1, ZCCHC9, NUP42, ERCC8, PCNA, BCDIN3D, PSMB6, PHACTR4, SDHAF2, EXOC2, MBOAT1, ATG10, ARL6IP6,
SLC35E1, TRMT6, BLTP2, FBXO38, TXNDC17, HNRNPAB, SMCO4, SRCAP, MRPL20, MUS81, GALNT1, SYVN1, FAHD1, SELENOT, NDUFB3, SLC25A5-AS1, PLSCR1, ERAL1, LOC100506368, ZDHHC16, CEMIP2, TRMT2B, TSEN2, DNAH11, GPN2,
ZSCAN32, CYBC1, MARS1, COL14A1, OSTM1, CCDC43, CPTP, DDA1, SLC10A3, MIS12, SCYL1, UBE4A, SLC9A7, GCA, NEK6, IGFL1, PARP9, AK2, CRACR2A, LOC100129361, CPSF6, ST20-AS1, CHCHD7, REN, COL15A1,
ZNF200, DDX28, PSMA5, RIDA, NDUFB2, CDK12, MED27, MEA1, B4GALT7, CASP8, PSMG1, PFDN1, CD58, OIT3, MACROH2A1, HOXB3, TRIM56, CHMP4B, IL17RA, MFSD1, PPIF, KAT2B, MRPL17, RRP15, TRIM26,
TEFM, HPS6, DPP9, RBP5, GPR143, ETFDH, MYOM1, CATSPER1, PSMD14, HLA-E, LRRC1, PHF20L1, PLEKHF2, FAABTP, NIPA2, DNASE1L1, IQCE, TMEM245, DHX16, TCFL5, OSBPL3, ARMC7, SQOR, ATG101, FASTK,
OIP5, C3orf52, TACC1, CCNB1, CDCA7L, CEP19, PARN, CHIT1, UBAC2-AS1, LIMD1, PSMG4, ITSN2, APLF, RPA4, MCRS1, MPDU1, CDC45, YES1, LCMT2, RRAGB, PIGP, WWP1, MICA, TOP1, SLC30A5,
SLC25A16, NDUFS1, UBE2J2, RELB, ACOT13, MED18, NDUFA5, UGGT1, SLAMF8, MLKL, STK3, EIF5, HDAC1, DROSHA, ZNF622, CD2AP, RARS1, C11orf65, YAE1, SLC25A21, MRPL22, RAB27A, PITPNA, ICE1, GBE1,
GPATCH8, ABHD15, AP4S1, OR6B1, ELMOD2, PMM2, SEC22B, FAM111A, SEC24A, SEC61B, TMEM203, PTPRJ, TFRC, BRCA1, KEAP1, AFG2A, CDC6, STX3, VPS4B, OSTF1, TUBB4B, PARP14, CLIP1, TAP2, PCNX3,
EIF2AK4, STX18, RABEP1, ATG3, SRRT, CETN3, ACSF2, TRNAU1AP, PRADC1, SLC35F2, RRM2, FTSJ1, MIR22HG, UBE2A, ARHGAP18, PRMT2, LAMTOR1, RASSF7, UGT2B4, TXNDC9, ZCCHC10, NIPAL3, RPS6KA4, MRPL14, TRAK2,
ANGPTL6, SUB1, HECTD1, H2BC12, C11ORF48, SURF1, FAM32A, AGPAT2, TMEM138, PUS1, ZFP36, ALG14, SERTAD1, SPDL1, EVI2A, UBE3C, HYLS1, CUL4A, HSPA9, ZNF274, MRPS15, SPAG1, MRM2, STK10, ZNF641,
PLA2G4C, C1orf53, ACP2, EMP3, PRAM1, LOC100506379, LINC00309, ZBTB1, CCM2, WDR53, CFAP47
